Organism: Homo sapiens
Source: miRecords validated targets

Validated targets (1):
- TP53 (tumor protein p53): PMID 20871609

microRNA: hsa-miR-380-5p
